Gene set: TAF1_ENCODE
Species: Homo sapiens
Database: Enrichr library ENCODE and ChEA Consensus TFs from ChIP-X
Set type: target genes near binding peaks of a transcription factor in ChIP experiments

Genes (3346):
RAD1 MIR3656 GTPBP8 ANKFY1 STAG1 SNRPG DNAJC2 PSMC6 TMEM260 ILF3 TYW5 GTF3C4 FER NFYA LZIC SRCAP H2AC17 H2AX PPIL3 PRMT6 S100PBP MORC3 RRAGA DCAF17 PAN3-AS1
DDX23 PSCA DPY19L3 CITED2 ZNF565 SLC25A38 SPTAN1 MTO1 CCT4 NFX1 EIF3L RFC4 VPS29 TIMM8B UBN1 ADPRS NUFIP2 HSPA4 HIGD2A FASTKD4 ITFG2 CENPN UBC ARFIP2 GADD45B
WSB1 SNHG5 MED22 MIR632 ASCC1 MIR4733 MOB1A MIX23 UGDH CNOT1 DPM1 ACAD9 NUDCD3 TMEM131 BRF2 TOB1 DCUN1D5 PMAIP1 PPCDC ZNF767P RINT1 SKP1 ANKRD13C-DT RMND5B SIN3A
RPL27A YTHDC2 EIF2AK3 ZNF775 UBE2M MPC2 MED18 PHF21A INO80E SCO1 SPRTN HIRIP3 ITPR1 DLST ECD MIS12 RRAS CYB5D2 KDM4D PDCD11 EXOC7 TSR3 NGRN GFM2 RPL36A-HNRNPH2
DDX24 CENPO ZNF440 SUMO2 RHOB TXNL1 QARS SNAPC3 ARF1 UHRF2 TFRC LARP1B LOC100507250 USP34 PLAA TMEM126A NIP7 CREB3L4 APOLD1 CAND1 PHLDA1 CBX5 ACBD5 UBAP1 SNORD29
UBIAD1 ZC3H7A DNAJC30 HYOU1 ZNF714 MIRLET7I MIR4638 WDR81 GORASP2 MIR3917 MRPL16 TINF2 GGCX GADD45A BORCS8-MEF2B TOR1A FAU ATOX1 ACACA UBE3A ATP8A1 RIMOC1 MIR423 CAPZA2 LRPAP1
RPS5 UBE2A PRRC2C EME2 CLTA KCTD5 CNOT7 MIR4426 PPP1R15B TPI1 SRSF5 TUBGCP3 C1orf50 ZSWIM7 IQCB1 SMCR8 AFF4 ZNF789 TIPARP-AS1 CAB39 BACC1 SF3B1 KIAA0753 NSMAF POLR3D
FSAF1 SLC30A6 TOMM7 RPL15 CUTC BRWD1-AS1 PEX14 SNORD61 MYL12B TOMM70 RPL35 UBAC2-AS1 RPS15 IARS1 ROCK1 NUP205 CCDC6 TSNAXIP1 WDR91 MTERF3 MIF SNORD12B MAZ MRPL42 DHX29
ATG16L1 CEP63 WDR33 CHTOP IVNS1ABP EIF4G1 ARMC8 ELAC1 BAZ1B TIMM29 CSNK2A1 HNRNPH1 NUCKS1 CNOT9 CEBPZ MRPL27 SREK1 AP4S1 NR1H3 FKBP3 PUM3 MRPL49 SF3B5 NELFA APPBP2
FGD6 TMEM18 INO80D NDEL1 ZSWIM3 COPA SKA3 CCDC77 TXNDC9 LSM14A PSMD12 STK35 MTF2 PPIG ZNF398 TMEM138 UBALD1 PIGF RPL21P28 APRT BRAP MIGA2 PITRM1 SERTAD2 FEM1C
ARMC5 DSTYK TAF10 UBAP2 URM1 PPP1R8 TEN1-CDK3 NOB1 EIF4E TCF12 ARIH1 ACOT8 RPL29 BRIX1 TSLIG3B SRSF7 MTERF1 TM9SF4 FBXO31 MYLK-AS1 E4F1 ZSWIM1 GRHPR KLHL12 CNNM2
GSPT1 TRIR GFOD2 SNORD60 CCDC142 SRP9 RCE1 TARS2 HSPA8 TATDN1 EEF2 TNFRSF10B NCBP1 SMIM13 NASP ARID4B PSMC3 RPL28 RALA SNORD54 LRSAM1 EPCIP-AS1 EARS2 RABIF HMGN1
KLF10 TBC1D17 DBT WTAP OTUD7B TIGD6 CAGE1 CNST GLCCI1 MED7 MRTFA PPM1G USP40 PTAR1 SF3B3 MIR3913-2 MRPS9 SLC35A3 TBPL1 MRPS33 EAF2 RPS10-NUDT3 SNORA24 QSOX1 PIGG
DDX6 UBE4A GOSR2 PPP2R5D TMEM242 FAM168B SAR1B CUL7 USPL1 SF3B2 MKKS TIMM17A ACTMAP ERCC6L2 IER5 SNX1 SNX13 VPS13B ERI2 TMEM41B ALG2 EMC7 IMPA1 EIF3M COX10
BLOC1S6 DDX55 NRBF2 PTP4A1 DDX31 PCNP TMSB10 NR2C2 NABP1 DMTF1 IDH3B MAN2C1 DEPDC5 PRDX3 RPS19 ATL2 LDAH ATE1 PPT1 IKZF5 CEP76 ERP29 GPATCH3 COXFA4 ATP1B3
SDE2 PIH1D1 UBP1 GUF1 SNX29 AKIRIN1 MEF2A GOLGA4 CDC73 SNAPC4 LMBRD2 ZSCAN25 SSBP1 HMGB2 BTF3 RRN3 DDX17 GTF2I AQR DMAC2 LOC145783 RHBDD3 WDPCP PCF11 CYC1
ANAPC2 ZNF557 OSER1 CHMP4A TUBB4B WRAP53 DCP1A SEC11A ATRIP SLC15A4 LSM5 PCYT1A PRMT2IP LIN9 TUBGCP5 DTD2 THUMPD3 ZBTB11 BET1L MYNN NCAPH2 BCL2L13 NOA1 PTRHD1 EHD4
TCTA SCLY ARHGDIA PSMA3 COX20 MBLAC2 GYS1 ARL1 TRAPPC6B NUP54 HSPE1-MOB4 RPS4X SNORA71D NCOA5 POLR2M TAF5 SNORA9 ZBTB26 MAU2 KIF20A EMC8 ACBD6 CFAP119 KRR1 EDRF1
TGOLN2 TAF4 ZBTB1 PMS2 SLC20A2 THAP2 CIP2A RACK1 SLX9 DHFR2 NFAT5 SECISBP2 STX16 PDSS2 ST7L CHCHD2 PSPC1 PSMD5 HTRA2 PEBP1 ATXN7L2 MEMO1 PRCC MTCH2 WDR47
OXA1L UNC50 NUP133 DDX59 STX10 NEK4 FBXO21 SLC71A1 ZNF397 MRPL57 TMEM39A NCSTN RPS9 PGGT1B MLF2 LUC7L2 ERV3-1 ABL1 UBE2V2 MRPS34 ISCU SNRPE CDK12 GAPDH UBA52
SPATS2 PLK3 DAP3 RABEPK TFAM DNAJC7 ZNF207 NCBP3 ZNF574 FEN1 COQ8A MAPK1IP1L TFB2M ITCH SPEN-AS1 ZSWIM6 WDR89 WDR12 H3C2 HSF2BP POR AGPAT4 AASDH MIR3175 FBXO28
SLC12A2 AARS2 CCT5 POLR3B CACUL1 NOL8 VPS11 SRSF6 CSRNP2 UBR4 SNORA17B MIR4449 IMP4 EMSY HSPE1 SEC62 ENTR1 BLTP3B MGME1 C12orf60 MACO1 HYCC1 ZNF92 FOXA3 OGA
KPNA5 WDHD1 EEF1E1 RAB11A ZNF830 METTL8 MKRN1 YLPM1 PRKCSH AHCTF1 NPLOC4 THAP9 BAZ1A PRKAG1 COPE LRCH3 RABL6 RPL3 ACP2 SUMF1 RAB2A ZNF180 TMEM9B WDR11 EIF1AD
ZFAND5 ADCK5 RPL24 PEX13 DHTKD1 ZDHHC17 SPCS2 NACC1 ZNF497 SCAND1 PHF5A C9orf163 TYW1B ERAL1 IDI1 TRAM1 MIR4519 CTNND1 EIF3H H3C4 CWC15 MTG2 TAX1BP1 CREM PIAS1
BFAR SAP30L ELP4 SPTLC1 TRAPPC8 ELP2 LYAR TSC22D2 PARPBP UGGT1 MRPS31 CHURC1 P4HA1 ZNF26 CAP1 KCNQ1OT1 PRP4K PPIB XBP1 KIF21A LOC286190 SNORD35B RPS26 MRPL36 RPS25
YWHAG RASA1 CCDC43 NDOR1 ATAD2B RBBP4 SMARCE1 FAM204A ARID1A BRCC3 ELK4 TSPAN4 INTS2 FTSJ3 PSMD7 NOL10 NCOR1 PRKAA1 IFT74 SS18L1 POLDIP3 RAB11FIP2 PPP4R3A SNORA6 INTS6
GID8 RBM12B ZNF277 SARNP LOC100506804 MRPS14 TTC13 PPP5C BRCA2 AKIRIN2 MCEE WASF2 FUBP1 RBM7 SLC35E1 ASXL2 EIF2B4 ZCCHC8 ATP13A1 TPI1P2 CMC4 MRPS5 SPNS1 OVCA2 MASTL
SMC2 SUGCT COQ5 MIA3 SMIM15 ZFAT SAFB MAPKAPK5 SPEN ZNF250 FAM162A HEXIM1 ST20-MTHFS MRPS7 TAF12 PYCR2 BSDC1 DDIT4 NSA2 MPV17 UBLCP1 TMEM258 DHX9 MUS81 SARS2
PAK1IP1 OXLD1 SNHG1 RPS29 KIAA1191 ARFGAP2 FAM149B1 KAT6B ALG8 APIP SRSF10 COX11 MAN1A2 CENPC KLHDC4 CSKMT HMGB1 UBL7 HIF1A COX15 ARID4A PTMA LOC644656 H2AC4 LRRC47
SRSF1 CCDC14 FAM227B RNF169 RCHY1 MED29 RMND1 ZCCHC3 PACSIN2 EIF2B1 CDC26 STYXL1 MIR1292 DAAM1 GPKOW NCAPD2 RPS3A NUF2 RPL5 ATG101 ZNF174 PTCD3 HERC1 KIAA1586 TBC1D14
PSMA4 CYP20A1 MED21 JPX TUT7 FBXW2 NUDT1 LRR1 SNX3 HEXIM2 NUS1 ZNF280C ZNF408 XPO5 GNL3 PELP1 GLG1 SUPT3H SYNRG ZCCHC17 CHORDC1 IQCH H4C5 PDHX PPP1R7
ZNF252P LUC7L3 ARPC1A MCM7 CDC37 KARS1 RRP8 TMEM70 SRD5A1 TMEM116 UBE2S SNORD15A DNAJB9 CNPY4 DOLK AKAP8L TADA1 PSMB1 ZNF282 RPL11 LAMTOR5 NSFL1C PIK3R1 ZNF260 CLK1
CCT6A2P CBLL1 OAZ3 DGAT1 SLC39A10 ENO1 CCNK NDUFA10 PTRH2 SLAIN2 RCOR1 DDX5 HERPUD2 RFWD3 MRPS11 GLMN EZH2 CMTR2 C11orf24 MDH1B PAAF1 TMEM256-PLSCR3 MGAT1 SLC25A3 JUN
HSPA9 C11orf71 MCL1 ACTG1 TCERG1 YTHDF3 PMS2P4 FGFR1OP2 RBM26-AS1 NME3 XRCC5 SNORD50A TDP2 NDUFV3 RPL26 RPL26L1 LOC100289230 FASTKD2 OTULIN PIM2 ZNF706 METTL2B RPL13AP5 SEPTIN7 MEPCE
ZNF512 JTB DCAF6 MTRFR SMDT1 ZC3H15 SMG5 ANAPC1 CCNT1 ZNF143 DIABLO IL6ST C18ORF21 AUP1 WDR20 SMIM14 RLIM DESI2 ZKSCAN1 RTN3 CCDC7 DNAAF5 JUNB GRIPAP1 COG5
TMEM203 CCT6A3P THAP5 YBEY MOB4 TAX1BP3 ODR4 KLHL7 ZNF2 TMX1 SMC5 COPS3 SGSM2 PHKB YWHAQ SUV39H2 SNORA16A TRNT1 SIKE1 NSUN2 RPL8 DBR1 MIB1 KAT8 SPG11
YWHAH-AS1 COX6B1 HNRNPK SNORA3A CDV3 ACTR8 PODNL1 UBR3 STAG2 SNORD74 MON1B NAT10 HIPK3 ANAPC7 SACK1D NME1-NME2 PIK3R3 FBL ATRX MAP3K8 TMEM256 CYCS RPS21 BANF1 MTR
SEC22B CCDC134 LOC100133315 ERH KLHL27 CRIPT CCT6B KAT7 DNAJB12 FBXW4 PAFAH1B1 FAM3C TXN2 BTG1 AP3S1 TRPC4AP SRP68 SLC2A1 TPGS1 UBE2J1 LRIF1 ZNF146 SNORD95 COPB1 TMEM167A
VMP1 FBXO24 ACTN4 SLC9A8 ZBED5 FH TSPYL1 LRPPRC PABPC4 MIR636 EEF1D ATG2A FNIP1 COPS6 LEMD3 GABPB1 SBNO2 ERCC6L2-AS1 ARPC5L ZC3H10 SND1 RBM39 TMBIM4 NAA38 LRP6
ZFP36L2 TMUB2 UQCRB CSNK1D ACTB FADD RPN1 MFSD11 ALG10B PUS10 FAM32A COQ9 ZNF317 C1D DNAJC19 TRAPPC12 SUGP1 EIF4A3 RPL21 KRCC1 NMNAT1 PPP1R12B UBE2D2 RAB3GAP1 MRPS35
GTF2H3 POLR1D PICALM SNORD55 QRSL1 FANCM SNORD49A SNORD43 CSTB OIP5-AS1 TRIP12 EIF2AK1 SEC22C NIF3L1 LOC81691 CHTF8 ME2 XRCC4 EIPR1 UQCC1 IPO13 PALB2 SRSF3 BCKDHB BORCS8
IPPK MIR4651 UHMK1 GLOD4 FBXO36 KLF6 LINC01547 U2SURP AKAP10 DNAJC11 DCTN4 HMGCL SDF4 FBXO22 MIR3188 EIF2D PSMB4 MIR4784 ST20-AS1 RNF7 DNM1L EIF3J MIR3153 TMEM11 ELP3
ETFA MALAT1 RPL41 TXNDC17 ORC4 LRRC37A3 CAAP1 MED26 CYP51A1 ATP5MC2 SNORA14B ZMYM5 MTRES1 EEF1AKMT2 KLHL20 GTF2H1 TRDMT1 CTSA FMC1 TMEM41A CENPP PSMD14 QRICH1 RIBC1 ZMPSTE24
ZFAND3 RBM12B-AS1 ZBTB45 NDUFAB1 MIR3928 TMEM128 ZNF672 SNHG9 POLI MIR4515 TIGD5 MTIF2 LOC100268168 TRAPPC4 RAP1B SRRD SNORD45C NOL7 CCDC47 RSRP1 ZNF786 DDX27 MIR22HG PNRC2 UFC1
HYPK GNA13 LOH12CR2 ALKBH1 PDCD6IP SKP2 PPP2R2A TAF13 HNRNPAB CFAP20 SLC20A1 LOC100507053 TSG101 PCNX4 PCNA-AS1 ATP6V1G1 SEPHS2 RBM33 KIFBP H2BC5 MYH9 SPIN3 ACOX1 RPLP1 ZNF627
VPS37A EXOC4 TTC19 PTPN4 FBXW7 ZFAND6 PLPBP PPIL1 YME1L1 SEC23B CTC1 OSCAR DNAJC13 RBM25 MEAF6 HDAC2 DAZAP2 TMED2 MIR4453HG NOM1 RSRC2 CCDC121 RANBP6 MKNK2 PTGR2
C2orf76 CANX NUP35 SNORD1C SH2B1 RBM22 REXO1 PRKDC PGD SERPINI1 RNF41 KLHL11 FAM216A DALRD3 MAP2K1 KNTC1 LOC100288842 PTGES3 H2BC21 CHURC1-FNTB RPL35A LOC100507634 FBXO42 GATD3 REV3L
BBIP1 MKS1 EMC6 RB1CC1 HPS5 IP6K2 NDUFAF1 MRPL39 STK11 VPS26C GALNS RNF185 MBD4 NUDT15 MFN2 HCFC1 FXR1 SNRPB ZKSCAN5 ACP1 PRDX1 PCIF1 PRR14L MAPKAPK5-AS1 TRIP4
RAB14 UBE3B DUSP1 ALG1 PSIP1 RANBP2 RBM15 MAGEF1 CMC1 ZFAND1 ACADSB TRMT10C ELOB PDAP1 MLH1 CPEB4 PPWD1 GRPEL1 NUDT9 CEP95 CREBL2 TMEM68 CD2AP TRAK2 CCDC137
NFU1 ZNF780A ZNF91 WDR25 PFDN4 SP3 ABT1 POGLUT1 SNORD25 EIF4EBP2 RPS3 MCM4 EIF5B SNORA78 INO80 CDC5L MRPL53 MED28 PQBP1 PABIR1 PEX19 UCHL5 ARL6IP6 COPS8 TRIM28
WAC PTPN12 OGFOD1 CTDSPL2 TSEN15 MIR3661 BPGM NPM1 MRPS16 IMMT DRC8 ADSS2 STOML2 MRM2 TARDBP CPSF2 RSL24D1 PPP1R21 GPBP1L1 SNORA48 SETD3 RNF34 POLK PDCD7 KIF20B
EPC1 CCND3 MED1 SNORD48 SLC25A40 METAP2 GPX4 ZNF784 TRAPPC2L FYRD1 MARCKSL1 METTL2A SELENOI SGO1 MRPS2 RABEP1 TMEM183A PWWP2A PSMD8 PAF1 ADGRF3 PREPL BCL2L11 FAM133B KDM2A
EXOSC2 ZNF800 NDUFAF7 OSBPL11 HSPD1 PDLIM7 CRKL ZSCAN32 PTBP1 SNRPA ADAT2 TAF6 MORF4L2 SEC24A ERN1 OARD1 MARCHF7 SDHC MMAA ENO1-AS1 RPL22L1 NRF1 FUS LRCH4 H2BC17
MTHFD2 ASXL1 FLCN PAIP1 PPP1R12A MED4 CAMKMT TEFM DNAJA1 ATG5 MICOS10-NBL1 LTO1 SNORD36B PMF1-BGLAP SNHG29 UMPS IER2 PAN3 CNPY2 PWP1 PTPN1 LRRC28 NT5DC2 PDIK1L RPS27
HSPA5 C14orf119 UQCC6 MYH7B PIGS STT3A DTWD1 BMS1 ARV1 AURKA RBM45 DNAJC3 WDR55 SLC1A5 EMG1 GOLGA1 KCTD10 TPP2 SNRPA1 ACSL3 ZFC3H1 EIF1 LARP4 SLC10A3 PCM1
PDCD6 MPHOSPH10 THNSL1 RPRD1B KRABD5 TRAF7 CUL4A KHDC4 PSME3 CPSF6 DPP8 ZNF646 ORMDL2 PURA LNP1 BRD8 ERCC4 WASH2P TMEM69 RGL2 ANKIB1 FRG1 CBX3 YWHAH SAP30BP
FNTA ETNK1 HACD2 MRPL12 COA4 EXOSC3 SRSF8 PIGW SRP72 SYMPK COPS7B PIGL TAF7 UCK2 CSTF1 MRPL1 RAB18 DNAJC25 YTHDC1 SNORA50C ASCC3 UQCRH POLR3G EXT1 CLK4
SLC19A2 NSUN3 USP48 PAPOLA ATF5 DHX36 CHCHD5 CPNE1 TRIP11 GLRX3 JMJD4 CNBP SEC63 POLB FOXJ3 FBXL18 LNX2 NIT1 COMMD10 MTDH ZNF689 KANSL2 H3-3B MIR3944 MBD5
BTG2 SLC44A1 INTS15 AIP NDUFS6 CENPK RPL12 VIRMA AIMP1 STAM ZNF524 APEX1 AAGAB ARFGEF2 MAN1B1 PRRG2 BABAM1 SELENOH GEMIN8P4 TIMM22 RBM10 POLR3E TMED4 OGT SERTAD1
PRKAR1B LMAN2 HARS1 SMARCC1 PEX12 ZMAT5 H1-10-AS1 FAM161B TBC1D22A MIR4757 KAT6A MCMBP ATP5PO UBE2B TSPYL2 GNB1 ARPC4-TTLL3 PPIA CDK16 TMEM238 B9D1 EIF4A1 VAPA FOS LEO1
SSR3 SCFD1 SSRP1 TM2D1 PRR13 ATF1 SREK1IP1 INTS4 MIR4522 COMMD3 ASL TXN ANP32B GLYR1 ZNF700 NUCLEOLIN MYBBP1A TDG SNORD59A RMI1 MZT2A TUBA1B TSNAX ASF1A ID3
UBA2 GTF3C5 DCPH1 RPF2 ALDH16A1 SAR1A TIMM17B RBSN NUP37 EIF2B5 CTDNEP1 CCNI FBXO11 CDK13 MRPS23 SNORA57 KHDRBS1 ARHGEF1 WDR1 MAK16 RPS7 POMP ANKRD17 DNAJC25-GNG10 PRADC1
LOC93622 PSMC5 MFSD8 ORMDL1 RIOX1 SFT2D3 COX7A2 YIPF3 RPUSD4 TPRN LUZP1 UBE2L3 LINC00339 UBA3 IST1 SLC25A6 RITA1 NOP53 AAMDC CACYBP SINHCAF PSMB7 PMPCB CCDC97 ARL14EP
TAF2 YWHAE MRFAP1 RPS14 PGBD4 SLC5A6 CHCHD7 DZIP3 RBX1 ACOT13 ID2 SMG7-AS1 BBS4 EXOC8 YIPF2 ZNF121 MTIF3 LOC100507217 SFXN2 FDPS ADPRM NARF SHARPIN GEMIN7 ZNF148
NDUFC2-KCTD14 RPS13 MIR17HG TIMM44 MIR4453 SNORD2 ZDHHC6 RNF4 NLE1 SNORD18A KBTBD4 DYNLT2 ANKRD40 DUS4L PRPF38B VCL UTP4 YARS1 SSNA1 RSL1D1 TTC23 EEF1G YKT6 ZNF740 TMEM267
CFAP410 GTF2B RPS28 KCTD2 ANKHD1 H3-3A C9orf43 RIC8A NOL9 MAP1LC3B DANCR TBCCD1 CPSF1 PNN INO80C LYRM2 IPO4 DCPS MAPK6 TIMM50 C6orf62 SIPA1L3 USP21 NCK1 B4GALT4
ZNF564 ELP6 RPL7L1 HIGD2B HNRNPA1P10 DDX54 HARS2 GPATCH1 RBM28 ABHD18 SF3A3 B3GALT6 LATS1 PCNT TNPO1 POLR2B RRP15 NKIRAS2 CDC42 ZNF425 NANS APMAP MCU YWHAZ LOC100287015
VPS33A ARK2N USP36 SDHD CZIB MTFR1L MRPS24 CSNK1G3 ATP5MF RPL30 SNORD75 RAB21 RUVBL2 TPRKB SPHK2 COX6A1 SPTSSA PKN2 RTL10 WBP11 UTP14A MRPS10 KAT5 TBL2 PPIH
RFXANK MTF1 VTI1A NDUFA1 BDNF-AS GOT1 VPS33B SRSF4 FDXR SNORD24 COA5 ZNF546 SNRPD1 ELL DHPS EPB41L4A-AS1 MTCP1 GBA1 ABHD12 PRDX5 MRPL48 NFE2L1 CRBN TMEM14B TNPO3
SUPT7L SOCS4 RANBP3 TGDS SCAF8 CWF19L2 RDH10 NOSIP SBDSP1 GALNT10 MBLAC1 ZC3H6 DDX19A PABPC1 MARS2 FAAP100 FARSA TTPAL TERF2IP SLC38A2 ECI1 SNAP47 ATP5MK NHLRC3 METTL25
MRPL18 SETX PHKG2 OPA1 RBBP6 HNRNPA3 CDC37L1 CERT1 LSM12 HNRNPUL2 PPM1D BUD31 ATXN7L3B UBAP2L ZDHHC5 FAF2 RBM8A GTF2A1 INTS7 SNORD110 STRADA CHM MARCHF6 TSNAX-DISC1 ZHX1-C8orf76
GTF3C1 LNPEP ARF6 ZDHHC7 SERBP1 ZFP91 CDNF MAEA SELENOT FARP2 RHOA EIF4B PSMA2 MDM4 RPL17 GGNBP2 ZFYVE16 CETN3 PMF1 RBL1 CHMP3 KLHL15 CWC27 NOP58 C5orf34
FASTK ZNF197 LOC100132356 PBRM1 COMMD3-BMI1 BICD1 GNPAT LOC100507501 POP4 PANK1 PIGB ZNF8 RPS12 ANAPC13 XRN1 IPO7 HMGXB4 COPZ1 RPL22 PRPF3 NMT1 SENP1 PCBP1-AS1 HNRNPDL PPP1R2
IFT46 CTNNB1 UBTD1 MRNIP MGAT2 ABHD17B MYC SEPTIN11 KLLN UIMC1 SLC7A6OS MTREX LOC440600 ZCCHC10 SYNCRIP CALM2 ANKZF1 STX18 LOC100128164 MAML1 ALG5 AMACR TMEM14C HUWE1 YY1AP1
JAK2 RPL32 GANC EIF5 DIDO1 FTH1 CCT8 RSBN1L RNF146 HNRNPR UQCRC2 MIR611 NANP HERPUD1 PRDM10-DT HDAC4 KRIT1 UQCC5 SMC1A STRIP1 RWDD1 LRRC59 MORF4L1 VAMP4 RAVER1
GRPEL2 AKT1S1 NUP188 PEX3 DCTN5 MINDY2 LPXN SESN2 PCBP2 VCPKMT RHNO1 FEM1B STAG3L4 ATP5IF1 NF1 QPCTL TBP TLE3 CDC50A ABCD4 USP3 SUPT6H RBM34 ZNF252P-AS1 NOCT
CIAPIN1 CD46 SUFU NFYC FAM219B DNAJC27-AS1 AKR7A2 ACTR1B JPT1 MOCS3 BKGD SARAF ST20 ZNF48 LOC100506023 MRPL32 PGK1 NDUFS5 RPL9 VPS72 RANBP10 RPL23A PTEN ELP5 TPT1
METTL18 RABGGTB HNRNPU GNB1L NUP85 ARL6IP1 PPRC1 REXO4 H2AC21 NOL11 ECHS1 LMNB1 PGS1 MIR1181 MAIP1 INTS12 RFX3 ZNF517 GPN1 STAT1 NDUFS4 HNRNPUL2-BSCL2 LACTB2 PRDX6 CEP20
UNC79 COIL AFG2B RPS24 PDSS1 SCAF11 CCAR1 DUSP5 RPL14 RPS27A CHSY1 SYVN1 PTDSS1 RPL10A MFAP3 GBA1LP MMADHC IER5L RNF216 BIRC6 MTMR2 SNRPD2 CREBZF GTF2A2 SNORD46
IQGAP1 KPNA2 SPECC1L SKIC8 DUSP28 EIF3E ZC3H4 STX16-NPEPL1 SNORD76 TIA1 RPL10 PYM1 CARF USP42 MAT2A TRMO MBNL1 TMEM223 CCDC85B YY1 EDF1 DCAF8 POLG CHMP1B ARRDC3
CALM1 PFKM H2AC6 SNRNP70 SPG7 AGGF1 RBMX ABRAXAS2 PIGO PBLD FLJ13224 HADHB GABPB1-IT1 LMAN1 RPL4 ORC3 NAGK MSANTD2 ACIN1 ZNF669 SEC16A TAB1 PRPF40A NEAT1 DCP2
JUND MRPL35 POLR2C LEMD2 RPS6 UBE2D1 DDX50 RAP2B LRRC41 HDLBP ZNF561 PUF60 NUP62 SERPINH1 SNRNP48 WARS1 DNAJC27 WDR43 SPRYD4 SNRPC ELOA MYO19 ECE2 HEXA-AS1 EIF4G3
SNORA44 MPI C19orf53 RNF19A SNORA21 LDHA POLA2 XTBD1 AVL9 NDST2 ATG12 NACA HNRNPM RPRD2 POLR1F PGRMC1 ALG3 GUCD1 AMZ2P1 C22orf39 HSP90AA1 FEM1A SLC38A10 ATP23 HMGXB3
GRSF1 PYGO2 INTS3 TP53RK RAD23A PPID ORC1 UBFD1 SNORA64 SMG7 PSMD11 SAP130 TMEM97 HEXA AP4M1 MRPS28 TAOK3 GDI2 CNOT4 NSUN5 EEF1A1 DTL HS2ST1 ATP5MC3 VPS25
SETD1B SRRM2 VAMP1 DNAJC9 SNORD28 DCAF13 SNORA13 COP1 ZNF335 FRA10AC1 CEP57 CEPT1 UBN2 MCM3AP MCCC2 YTHDF2 HBS1L MRPS30 EXOC5 BRK1 TRMT1 COQ10B AP5M1 KDM3A GATAD1
ZNF778 BZW1 AP4E1 CRLS1 RPLP0 SNORD12C GAS5 PSMB6 LOC100506083 PRMT5 USP38 GTF3C3 AARS1 C11orf58 ZC3HC1 PARL NARS1 SNHG3 MCPH1 THAP6 NDUFA7 STMN1 RPTOR TMEM101 RBM26
CHIC2 EBAG9 TOE1 JMJD6 DHODH TRA2A ARGLU1 PAXBP1 MESD LLPH RAD51AP1 EMC9 DCTN6 SUGT1 GART ERCC3 STRADB CRAT PSMD2 C1GALT1 VCP FAM76B TADA3 RABGEF1 EIF4E2
SLC50A1 HIGD1A C16orf95 RBM12 DYNC2I2 ACBD3 TRIM52 SMIM19 P3H1 SNORD77 POFUT1 ATP5F1B FANCA SIRT1 BTBD1 RPL36 TSLIG1 H2BC7 ZBTB2 ZNF518A AAR2 RERE PRPF19 CSNK1A1 TRIM41
LINC01465 RBM4 RPL37 ATP6V1H GGPS1 ERMARD SNORD58A MRPL30 ZNF267 USP37 SLIRP CRADD SNORD45A DNTTIP2 UTP11 CCDC59 TBC1D5 NME6 DDX3X RPL19 CHP1 SNX14 NDUFAF3 DDX46 USP47
KMT5B EEF1E1-BLOC1S5 DPH5 ZNF451 DYRK1A SART1 AKR1A1 IGHMBP2 EMC2 CLTC SNORD104 RICTOR GNAI2 RARS1 NIPBL TOMM6 PRDM10 AHI1 FSCN1 RGS5 PEPD ANKHD1-EIF4EBP3 MBD3 PRH1-PRR4 RPP30
UFL1 LOC148413 POLE3 MON2 NKIRAS1 GTF3C6 ITFG1 WDR48 MYLIP CARD8 WDR36 XRRA1 POLQ TRAF4 TANGO6 HNRNPA1 SRP54 GSTCD NOP16 NCOA3 POLR1H ZNF766 DDX20 CCP110 GDF9
LOC286059 HECTD4 TOMM20 KMT2E SERINC4 SFT2D2 UGP2 XPR1 COX4I1 PHB2 LRBA ABCA11P SRRT IWS1 EPM2AIP1 SNRPD3 LAPTM4A ZFAS1 ZNF410 BTBD10 NMD3 SNHG11 TUBA1C CCDC174 RAB10
ETF1 E2F3 GGA3 PSMC2 ZBTB5 TSEN2 MRTO4 H3P6 XPO1 ATXN2L UQCR10 CCDC90B TET2 IFI27L1 C3orf38 UBB G2E3 EIF2A THOC1 SUB1 UBE2G1 MKRN2 RUSF1 RTF1 SNORD50B
ZKSCAN8 NSL1 FGGY MAVS RRM2B MAF1 DRAM2 DCAKD UQCRQ SDCBP TACO1 LSM3 CCNT2 REEP5 MYSM1 COX19 RAB34 UBAC2 AURKAIP1 TMEM187 ATP6V1B2 KATNBL1 BTAF1 RRP1B CARD8-AS1
IMMP1L SEC61A1 HNRNPC MRPS27 RALY DUT LOC100129917 SHOC2 CHAMP1 JRK TMEM50B MICOS10 RCC1 LASP1 PTPN23 SEC61G ZNF594 PIGT HECTD1 TMPO ARL5B SMNDC1 GMPPA BSG KATNIP
ZFP91-CNTF LOC257396 FOXM1 SLC38A1 MAP3K3 LOC100131691 MDH1 GNAI3 ABI1 TIMMDC1 RPAIN HAUS8 GPBP1 SCAF1 RPL39 CHRAC1 POLR1C MRPL47 SH3YL1 ATP2A2 NDUFB11 STMP1 WDR4 DDX47 SOCS1
MDC1 MED23 MIR4754 MRPL21 POLDIP2 DDX39B MIR4523 ICE2 ING3 EXOSC7 TRMT11 TJAP1 RPP38 NDUFA13 NKTR CHD2 ERBB2 DDIT3 ZNF621 METTL9 HNRNPA0 RABGAP1L SCYL3 RNF168 CEP350
TAF1D TMBIM6 ASH1L POLR2H DDX42 ARPC2 POLR2A ACAD10 PRKAB2 DYNLT2B UBR2 EIF3G STX12 PDE12 B4GALT3 PSMB2 AZIN1 FNBP4 ODAD3 SNORD68 MITD1 RNPS1 ZNF721 G6PC3 RAB8A
EXD1 SUPT5H NUP42 DENND4A TRPM7 LIN7C NUP107 COX5B MAP1S SLC30A1 MYO9B EIF4G2 ZNF326 H2AC20 CD164 USP39 EXOSC8 SNORA7A MIR3912 ATG4D ZNF346 WDR75 DBI HIRA LOC100131564
APLP2 FKBP2 COA1 SMG8 CLHC1 HNRNPF ORC5 CNOT11 CBX4 TATDN3 ASPSCR1 PNRC1 NFYB TSC1 PSMD9 CRK SRA1 TMEM209 RPS16 VBP1 DDX39A G3BP2 RSBN1 TCEA1 RETSAT
TAS1R1 SON MIR3651 CLCN2 MIR320A NDUFB1 TARS3 SLC25A32 MAP4 POLR2L IL4I1 MOCS2 PIGU ZNF708 USP20 MRPL13 RHBDD1 NCAPG ATF4 MAPK14 PTPA SEPTIN2 CLCN3 MXD1 BCLAF1
NRBP1 TOR1AIP1 ACTR3 NXF1 BPTF SLMAP BRWD1 RAP1GDS1 KCTD7 RAD9B COPS4 PFDN2 PIP5K1A SAMD4B MAPK7 PSMG3 ALG13 TADA2A ZNF3 FASN BCDIN3D CLASRP GMEB2 PPCS MANF
C2orf42 HSP90AB1 JAGN1 CMC2 ZNF18 GPN3 PSPH GSK3B RPF1 EPRS1 ZBTB25 NDUFS3 CALM3 RPSA PPP2CA ZC3H7B POU2F1 UGCG YIPF6 XPO4 LOC100289361 PPP2R1A CTH CHUK NFATC2IP
NSUN4 RPL17-C18orf32 EXOSC10 RPL38 TP53 RPS20 SAE1 CSTF3 PTPN11 NDUFC2 ARL15 RPL6 SF3B6 C5orf24 SLC39A6 H1-4 HELQ YBX1 PHAX CHERP SC5D RPL37A IMP3 TMEM259 ZWILCH
EXOSC4 LOC100289511 TIAL1 SLC25A16 CASC2 CSAD PDCD10 PHC3 ATP5MJ AMD1 TPR SS18 AGO3 SOS1 WDR82 RFC2 ZDHHC3 CORO1C ZKSCAN2 WDR53 CLIC4 METTL17 TFAP4 MANBAL ANKRD46
CDKN2AIP EIF5A AHI1-DT BBS1 MRPS21 GTPBP4 ZMAT2 USP7 RNU12 ANKRD13C SNORD26 ILK HUS1 MPLKIP TRUB2 CCT6A SETD5 INTS14 DNAJA3 TIMM10B KDM5A NEURL2 RNF121 SFSWAP PRR12
ANAPC16 METTL23 XPC COPB2 HSPA14 IRF2BP2 MICU2 STAM2 TMEM165 RAPGEF6 LOC100288069 SIRAL1 NDUFA9 RPL7A PGAP3 DDX21 WASHC4 GIN1 H4C8 ACAP2 COPS5 FNDC3B CHKA MRPL15 ATP5MF-PTCD1
LOC652276 FBXL17 SRSF2 TIGD1 ETAA1 TSTD2 ZMYND12 HELZ CGGBP1 NUDT21 FAM53C RPL13A COQ6 TIPARP STXBP4 CCNC RLF PPP2R5E PPP2R5A CIAO3 TMEM79 CAPRIN1 E2F6 SEC24C CCT7
ARID2 ISCA1 C17orf75 TOB2 FAF1 MRPS12 AKAP9 PFAS TMEM94 ING1 SNHG8 RBM4B HEATR5A LOC100130950 CTR9 EIF4A2 EWSR1 DNAJC8 SEC31A ETV5 DDX28 MRPL19 MTERF4 ACTR2 MAP2K4
THSD1P1 MDM2 PRMT2 CCNL2 INTS9 SLC33A1 UQCC2 RPAP1 ABCB7 MACROH2A1 CCDC12 SNRNP27 UVRAG MTBP NDUFA6 SMARCD1 DNAJB11 BORCS5 TBCK ANAPC15 ATPSCKMT RPL27 FERRY3 SNHG12 PET117
RBM3 SUPT16H RNF6 SIL1 MIR3913-1 HASPIN DSE ATP5ME GPR107 SAFB2 OSBPL8 RPS10 HPD EIF3D HYCC2 TEN1 GDE1 FIRRM ARHGAP1 SLC4A1AP TCP1 TBC1D15 PSMD3 SAT1 ANP32E
RPL36AL MRPL38 RNF13 MRPL9 LINC00467 ANKRD13A ASH2L ENDOG RPS15A HAPSTR1 TKFC CEP192 MRM3 C9orf85 MAP2K2 USE1 MRPL22 EIF2S2 TOP3A TMED9 NME1 CRY2 GOLPH3 USP1 ERBIN
PSMA7 TMCO1 IRF1 CDK10 GLS RPS2 CPSF7 API5 VMA22 PCMTD1 TUT1 AIMP2 GOSR1 PHIP BUD23 TGS1 RPL7 RPS23 HMG20A RTN4IP1 LNPK H2AC15 CNOT8 ESCO1 RARS2
PLEKHM3 CKS2 PRPF38A CSDE1 COG8 TRIM33 PIAS4 C21orf58 RSF1 RNF115 SMC3 MIR1538 FTL STARD7 DDHD2 SLC35F5 GSS MRPS18C DERL2 S100A13 SPRED2 PTCD2 ATRAID STX5 WARS2
LOC256880 RNASEH1 VEZT MPPE1 RPL31 SETD4 RAB30 LOC143666 HNRNPA1L2 NDUFA12 EHD1 TRIM24 NDUFA3 SNORA84 CCT2 CA5BP1 HNRNPD INTS13 CAPNS1 ADPGK RPAP2 SNHG15 CLN5 SNORD49B TOMM5
POLR1A LSM1 PIGY MED17 PPP1CB VMA12 CARHSP1 MARCHF3 STRAP CIRBP PCCB MAPKAP1 SNX5 SP2 SART3 ACO2 TRUB1 DOT1L TSSK6 SSR1 ANAPC5 LMF2 MRPL46 UBL5 RPL18A
SLC39A1 MIR1281 APC PA2G4 TAF8 KPNB1 MBTPS2 THADA H2AC7 LENG8 NFKBIA TFB1M NDUFB3 RBBP5 NDUFB9 MMS19 NUP58 BOD1L1 RBM5 ZCCHC4 WDR5B SNORA17A CLPTM1 YARS2 PAGR1
TRAPPC9 RABL3 SEC61B MNAT1 TMEM179B STRN3 DYNC1H1 RNASEH2C CAPZA1 IPO9 STK17B TRMT61B SNRNP40 FBXO33 ZNFX1 KIDINS220 NUP88 SLX4IP SPAG7 COG4 GTF3C2 TTC9C CFL1 SAP18 ST3GAL3
ZNF292 POLH C15orf40 DRG2 HTT-AS MRPS22 GTPBP1 NRDC MRPL20 USO1 PCBP1 BICRA SCARNA2 WASL PARK7 SNX17 PLAG1 SFR1 DENR MCM2 C9orf78 C11orf65 SENP6 PPM1B HECTD2
INTS5 MRPL58 DCAF10 PRMT7 STT3B ASAH1 CDC42SE2 ATXN2 ZNF770 SNORA71E HADHA ZCCHC2 ZBTB43 TRIT1 UBE2Z ZNF414 BAG4 IFT122 ANKRD11 ADNP MYL6 ZNF777 H2BC15 SRRM1 FRS2
BLCAP CCNL1 DLAT PRPSAP1 H2BC4 PLAGL2 NOP56 ATAD2 STIP1 SFPQ IDH3A SMAD4 AATF PGM2 C8orf33 TTC32 UPF3A OCIAD1 RPS8 WDR74 ARMC1 ELMOD3 EEA1 SNHG7 MIR3615
GMPS LOC644961 SNRNP200 C21orf91 XKR9 HNRNPUL1 SF1 TRIM25 UQCC3 TBCC RPP25L PFDN5 RBM14 LOC100630918 COQ4 LINC00324 SLC25A28 RBM14-RBM4 DPY19L4 KDM1A RNF40 RSAD1 ENOPH1 TMEM87A FLJ37035
NUP160 HTT ENTPD3-AS1 PURB THAP7 SLTM USP15 PMPCA ZNF837 STX6 ZSCAN26 CREB1 RPL23 TOMM22 MIR659 INTS8 KDM5C LOC150776 RTN4 ZCWPW1 TM2D3 WDR26 MIR425 ATR ZNF280D
SDHAF2 H2AZ1 WHAMM ZNF273 ZNF622 ZRANB2 SYF2 ATG16L2 MRPL40 GLYCTK TTC17 CCNG1 RCC1L HMBOX1 ZFAND2B DOCK4 BLOC1S2 RUFY1 USP32 GNPTG ZZEF1 TRAF3IP2-AS1 SNRNP35 XRN2 GTF2E1
USP24 SF3B4 USP8 TPD52L2 BTBD7 ZBTB49 DUS2 RPP38-DT DBF4 DHX15 HINT1 NAP1L1 RPL13 ACOT7 GADD45GIP1 FIZ1 SLC39A9 COMMD1 PEAK1 ACTR1A CASP3 SEC13 NTMT1 ZBTB4 THAP7-AS1
GPHN TTC31 KIF22 PRIMPOL DGUOK DNAJC9-AS1 ADAM17 MEIG1 NUP214 CWC22 NCBP2 LTAP1 G3BP1 GORAB MIR3184 ENKUR TRMT112 SERP1 FAM114A2 UBE2W LANCL2 BUD13 SNORA26 ATG9A NDUFB5
NDUFV2 RIOK1 CKAP2 TMEM183BP H1-10 PSME4 DDX49 DDOST LOC100129361 NEMF RPL34 VDAC2 CSE1L MOSPD1 GET3 CD2BP2 SNHG6 SLC66A1 ARL3 MPDU1 ARPC4 DR1 SPTY2D1 PROSER1 PASK
ZNF675 HNRNPH3 OTUB1 LIAS KIF5B PHF14 PSMD6 STXBP3 TSR1 FBXO45 TAF3 PHRF1 CYB561A3 ZSCAN9 SMARCD2 ADH5 PUM1 ARF4 NAMPT BMS1P4 ZNF668 PRPF4 UBR5 GANAB KDM6A
TOP1 TMEM222 SDF2 EMC1 EXOSC6 PAK4 SELENOW PPP6R1 ZNF623 USF1 UBQLN1 AP1G1 INKA2 EIF3A PFN1 NBAS ZZZ3 PPP4R3B ELAC2 AP5Z1 C19orf48P BBS10 SNORD27 METTL13 RAN
MIR191 CASC3 OTUD6B COA6 DCAF16 FKTN HPS4 PIERCE1 RTTN TXNDC15 STK17A FAM91A1 OAZ1 SELENOF PMS1 TWF1 CALR PSMA3-AS1 RAF1 ZBTB37 IREB2 HNRNPA2B1 RECQL5 PTBP3 NSRP1
OSGEP DNAJA2 FLJ42351 RAD23B CHCHD1 DDX1 ZNF195 FLYWCH2 ATP6V0C ATP5PD LRRFIP2 LETMD1 SNORD58B MUTYH DDB1 ZCCHC7 SYAP1 LAP3 KBTBD2 TRA2B KPNA4 EED ZBED11 TMA16 GARS1
PCID2 SNORD42B MRPL3 TRIB1 TTI1 PSMC1 TRAFD1 PKM MDH2 RNF26 DRG1 SNORD101 RNF113A SLC3A2 POLR3C COX18 TOPORS AGK PSMD4 IRF2BPL EMC4 ACYP2 SMG9 RO60 RPLP2
AP3S2 SNRPB2 DOHH MTCH1 DCAF15 C11ORF48 RPS27L CHEK1 SUPT4H1 MRPL51 ASB16-AS1 FNBP1 MSL2 ZMYM2 DPY30 PPP1CC C6orf52 INTS1 EME1 TBCE GNB2 RPL18 TAF15 NHERF1 SNHG32
CDK5RAP1 WDR87 ZNF23 ZNF430 AEBP2 WNK1 CIRBP-AS1 RPL36A VAC14 EP300 MRPL44 CLNS1A SLC9A1 LRRC58 RAB28 ZHX1 TAOK1 LSM10 RNF11 RPS11 AFG3L2
